Organism: Homo sapiens
Source: Harmonizome dataset Allen Brain Atlas Prenatal Human Brain Tissue Gene Expression Profiles
Set type: tissue
Association: gene-tissue associations by differential expression of gene across tissues
Measurement: gene expression by microarray

High expression (595):
ACTL9, SSX5, LRP5, LOC440180, TRIP13, DDX39B, TAF8, LOC100147773, ELAPOR1, CRKL, SERINC2, LRRC10B, SGCB, DXO, CDK5RAP2, AAAS, TWNK, ITPRID1, MSL2, SCRN1, PATZ1, CTBP2P4, GNPDA1, OR51G1, PLAGL1,
SAMD4B, TCF19, NEUROG1, FUS, KIF20A, SSRP1, GLG1, LOC100130071, RHAG, MAMDC2, DPPA5, CDK18, SEC16A, ERI2, MYT1, ELAVL1, GSTM5, ADIPOR2, LOC440292, SHKBP1, ACSBG1, SORBS2, CCDC93, FOXR2, SEC23B,
GEMIN4, DAPK2, PFN1, OR4A16, HEATR6, TRIOBP, SELENON, GAR1, FYN, HNRNPU, LGALS3BP, BMP7, EZR, HASPIN, HNRNPD, RBM10, PRPF19, RPN2, ZNF462, RTP5, NASP, DHX16, MYO9B, TPX2, C4orf50,
TTLL9, TRRAP, RTL8A, INCENP, IFI35, MTARC1, FBN2, ITGB5, SUGCT, SOX11, DISP3, IGSF9, MED12, TMEM94, MAPK8IP3, DHX9, PLXNB2, CTBP2P5, TPP1, VANGL2, RBPJP6, ROBO2, ADH4, MYBL2, CTBP2,
SDCBP, SNRNP200, DDX39A, SNX1, CNOT12, LIG1, GTF2I, NCAPD3, TOP1P1, MATN4, PDE6B, PATL1, TGFB1I1, FGFR2, H3Y1, VSX1, DCANP1, TACC3, CUX1, HNRNPA2B1, OR2A9P, WDFY3-AS2, PRDM16-DT, CTNNA1, DPY19L1,
PLK1, OR2H2, DVL3, NCSTN, BRD1, RPA1, NOLC1, KIF22, RAB8A, KLF3, LOC389842, ATP13A4, PPFIBP2, TTC28, SRP68, CNOT1, RNASEH2A, PDIA4, IQGAP3, OR2F1, GLA, CHD4, FBLN1, SYNRG, SLC35D1,
CZIB, JMJD6, NRG1, OGFOD3, MGC70870, DCAF7, GPRC5A, TMEM186, TMEM179B, GTSE1, STOM, APPL2, DDAH2, PRAG1, BPIFA1, PPP1R17, ELOVL1, UCP2, CELSR2, RRS1, CDCA3, TUT4, ITPRIPL1, CSNK2B, PREX2,
AGO1, GPR146, OR2A1, PRDX1, TCHP, SRRT, SLC25A20, PLAC9, CDK2, SNRPA, DHTKD1, HMCES, FAM217A, DDB1, FAM53B, ANKHD1, TTC31, CHRDL1, DHX33, PRC1, HNRNPA1P60, LOC400750, EQTN, MTHFD1, SPC24,
LRRC57, RFFL, OR2A20P, CCND2, RHPN2, PAAF1, PSMD11, RAVER1, SLC35B2, DCPS, NEIL3, MAPK7, ZNF232, NCAPD2, LOC441722, PTX3, LOC643441, SEL1L3, NHERF1, PEA15, BUD13, HNRNPH3, HJURP, BAGE4, MDK,
ACOX1, LRP8, COMMD4, TRIM31, SLCO1C1, ALG8, CAD, HS3ST1, LOC390705, PNN, UBE2S, HMGB3P6, EML3, PSME1, ACTMAP, LYN, IL17A, HNRNPF, SLC16A9, ARHGEF1, BCKDHA, BCAS1, HMGB3P24, SYVN1, PHRF1,
LOC389033, USP39, SEMA4D, STBD1, RHOA, SZT2, CPSF1, NYNRIN, C1orf226, FLNA, SHMT2, SMAD4, UNG, PHLPP1, MCM7, INSM1, F3, TMEM177, CHTOP, SPIRE1, CLIP3, PHKA1, PRPF8, SART1, EVA1C,
ASF1B, HAUS5, MLC1, UBE2CP4, GPC2, CDH4, H2AZ2, AS3MT, HNRNPA1P12, GTF3C1, CPXM1, ORC1, TFDP2, CDC20, GLB1, RELA, DNAJC9, TOP1, ST13P4, SOAT1, TEAD2, NRM, POLR2C, OAF, COMT,
E2F2, MCM4, SMAD6, PSMC3IP, NOL9, GUCD1, SLC38A3, APCS, APOM, FHOD3, EGF, DECR1, H1-0, CASP2, GPN2, CENPF, PIP5K1A, PENK, PCDHGA9, GGTLC2, SERPING1, EME1, SPAG5, DKC1, AQR,
LMF2, RAD51, CACNG1, TMEM158, PRPF31, MTHFSD, ABHD3, MYADML, LOC729222, CDC25B, SKA1, SFXN1, ADH5, SLC13A3, LUC7L2, CA12, ADCY7, NCAPH, FAM107A, RFC2, FANCD2, NHLH1, SLC27A1, AATF, COL6A2,
AURKB, ZNF362, NELFE, PCNA, TIMELESS, ALDH1L2, PKMYT1, POLA2, GTF2IRD2P1, KBTBD2, ARHGAP17, PLCE1, BCL2L14, KIFC1, COL9A2, RAD54L, PC, HOPX, MOCOS, PPM1D, EMP3, TNC, RPL10P1, SACK1D, CNKSR3,
VIM, CNOT3, HMGB3P30, CNTFR, PDPN, LMNB1, TDP1, PLEKHG4, SHCBP1, C6orf89, FCGBP, ANKRD13C-DT, HMGB3P22, EML6, XRCC6, NFKBIB, NELFCD, KIF4A, AURKA, DMRTA1, PCDHB5, SRSF9, ZNF321P, GATAD2A, MOXD1,
MDC1, FAF1, TTI2, LOC727803, UHRF1, RBMXL3, STK17A, TACO1, DKKL1, PARP1, CHST3, TEDC2, SULT1C4, DUSP14, TBC1D22A-AS1, MNX1, DHX35, XRCC1, GTF3C2, DSC3, USP30-AS1, EIF2AK1, FBXW8, STK38, SRC,
JPT2, DDX27, BTBD19, LSM2, TOP1P2, PTPRM, IL36G, MVB12A, GAN, ATPAF2, ETNK1, KCTD14, HMGA2, ACE2, FES, TMEM131, GPR31, KIF26A, KCNN3, ARHGEF19, HMGB3P1, TTF2, ECHDC2, NCAPG2, AHCYL2,
CDCA5, ATAT1, PBLD, MUC1, CPNE1, MYO3A, PLIN2, HNRNPA1P33, SNRNP70, NME4, CAPZB, RTKN, LZTS2, ZNF207, HNRNPA1, TMEM132B, CENPH, SF3A1, PLP2, EOMES, HNRNPA1P35, PATL2, SBNO2, DIP2B, GEM,
CSTF2, RPAP1, KPNA2, ARSH, UNC50, SNX5, CDK4, GCN1, P4HB, CPNE3, SF3A3, TMED4, PPIF, PAQR8, GSTM2P1, ARHGAP21, AAR2, PRKD2, SAPCD2, NOTCH2NLA, DTL, KIFBP, NUDT5, HMGB3P27, PDE9A,
CHST14, COG2, DBN1, E2F8, PIGN, KNSTRN, POLD1, NUP93, PRKX, PCBP1, PTTG1, PTTG3P, NCAN, SNCAIP, RRM2, TLE1, FNTB, TROAP, VAX2, DMRTB1, MPV17, CBFA2T2, MCM2, ESPL1, C5orf34,
CARHSP1, PPP2R1B, CELSR1, ARL5B, GINS4, PRPF3, WEE1, EPHB2, ATP6V0A2, IP6K2, PPP4C, ABTB1, POLR2D, PHYHD1, FMO1, H2AX, SVIL, CKB, RFT1, ADGRG6, BTBD17, GABARAP, CPSF3, UQCRC1, TOP1MT,
H3P6, PKN3, SNX33, NUP205, RNF114, SCAF1, PDZK1IP1, ZNF37A, NUBP1, TBL3, GPN1, THSD1, ARHGEF39, SMARCC1, GLI3, GPX3, SLC44A2, ZNF367, PTTG2, DYNC2I2, ZCCHC4, AVP, PASK, PPP1CA, TARDBP,
CYS1, PHLDA1, APEX2, AKT1, HNRNPUL1, CPT2, TTLL4, RFXANK, METTL1, APBA3, QRICH1, POLG, H3-4, ZNF627, BAZ1A, RPA2, SOX3, SFRP1, UBE2C, REC8

Low expression (618):
KCMF1, ZSWIM6, DNAJB13, HAPLN2, CSNK1A1, NOTCH4, SMIM11, SRSF12, VSTM2A, TMEM63B, SERPINB3, ZNF215, CPNE8, DPRX, ATP5MK, SERPINB4, LOC653602, CSMD3, IL1RAP, DYNLT2B, CPT1B, GPR52, PRR15, KRT5, SUB1,
MPO, TMED8, CYP46A1, SYCE1, COX6C, FAM229B, TXN, FGF14, SIRT6, KCNA5, SPINK6, PIAS2, EXOC3L4, MEG3, POLR1F, RNF175, RAB3IP, LINC01120, YAF2, DGKI, ANKRD13D, NDUFAF4, USP29, FBXO40, LOC100288315,
RALGPS2, ERMN, DST, NDUFB1, SRP19, LOC400553, PTPRQ, C2CD4C, GPLD1, TMEM200A, CFAP92, RIMS2, SLIRP, ABITRAM, WTIP, PRRT3, ZNF663P, LYST, MPC2, UQCR11, TCEAL1, MCTP2, NYAP2, UNC80, FBXL21P,
VIPR2, LOC100129935, TMED6, FERRY3, KCNJ14, CRYBG1, MEF2A, LRPPRC, LRRIQ3, LINC01011, NME7, SLC6A4, XKR9, ZG16, RGS14, DCAF8L1, NR6A1, CLCN6, TMEM117, PRR23A, MYOT, NECTIN3, AMIGO2, ANKRD20A13P, COXFA4,
MAP3K8, NEURL1B, MROH3P, MRPS33, ERP27, SIM2, SULT1A4, WNT8B, EFCAB3, COL6A6, ABCA5, LOC388242, RAB3A, TMEM126A, OR56B1, FLT3, ANKRA2, CIMAP1B, CHRNA6, WDR44, MYRIP, LOC441052, SLC25A25, REG3A, IFT20,
BSPH1, WNT10A, CCDC39, NPY5R, COL24A1, LRRC8B, NKAPD1, NDUFA5, ZC3H12B, ABCC3, YBX2, LOC653513, POMC, RHOXF2B, MMP7, SLFN13, LUZP2, SSC5D, MYLIP, AWAT2, H4C16, FLJ32742, RBM46, ATP13A3, LAMB3,
NAP1L6P, OR4D9, IFT22, HOXD1, KSR1, RGS13, RARB, NCOA7, SELE, SEPTIN7P9, CHRNA7, FAM135A, BCL2A1, UQCRQ, CCDC62, TAX1BP1, ARHGEF33, CALM2, CFAP36, TNFAIP2, FGF7P3, STEAP2, ZNF271P, MRTFB, KLHL13,
ADAMTSL5, IL18RAP, ARHGEF38, HABP2, AGMO, CGA, PTS, FAT2, ATG5, PRRG1, HSD17B2, MPV17L, FAM133A, KDM7A-DT, MYL7, CEP19, OR5K4, LRRC73, BOLA3, CELF6, ADAM19, TMEM64, LRFN2, HOXA6, TIFAB,
DENND10, SLC22A3, UBL3, LDB3, MFF, NRG3, SCP2D1, AP3S1, ARLN, SPRYD3, KGD4, KAZALD1, IL5, KCNA10, RYR3, COL4A4, TBC1D32, SH3GLB1, MORN2, LYRM2, FBXL22, FAM204A, GUCY1B1, KCNJ16, IL22RA2,
LIN28A, ZNF699, RARS2, G6PC2, AP4S1, HSD11B2, IRF6, LINC03042, VWC2, METTL5, RAB3C, CAPN12, BMS1P12, TRPM2, LOC389831, ERC2-IT1, IL1R2, LCA5L, CACNA2D3, ZDHHC11, CAMP, C22orf42, PSMG1, ZFPM2, ABCC11,
RTP2, RNF128, MAP9, CENPBD2P, SPATA17, HLA-DRB1, ASB11, FAM225A, RPP38-DT, PRSS16, SYT16, TNRC6C, HOXC11, PCDHB1, ANKRD20A11P, AGAP9, FADS6, DZANK1, ATXN1, BEX1, SULT1A2, KIR3DL3, PNLIPRP2, OR10G4, REG3G,
LGALS7B, LRRN3, MZB1, SERPINA5, F8, MBLAC2, FAM74A4, FBXW7, TAT, LOC644852, SLC2A3P1, CYP1B1-AS1, MOBP, CNTN4, FAM169A, CYP4Z1, C1QTNF8, RALA, SLC35E4, WNT2, TRIM64B, SPMIP6, CNTNAP4, DKK2, KRT28,
LGI1, PCDH9, OSTF1, RRAD, PSMA6, TMC2, CPXM2, TSC22D3, PAH, TGM3, NECAB1, PRKCG, LOC400590, RUNX1-IT1, FRAS1, KCNC4, KRT72, SH2D1A, SLC25A27, CACNA1C, CPLX4, CCNL2, FNDC8, CDKL3, SLC25A21,
PKD1L2, WDR7, IRX2-DT, ZNF484, KSR2, PPM1J, STRADB, CCDC178, SCGB1D1, COA8, WHR1B, FUT7, RAB11FIP2, ARMC10P1, HLA-DRB5, UBE2E2, TMEM170B, SORCS3, GSTA1, ALDH3A1, HSPH1, N4BP3, LINC00342, TSPAN19, CHIT1,
ARPC2, ATOH7, BOK, CD3D, SELP, PNPLA8, ZNF396, MDH1, KRT12, AICDA, KCNB1, RERG, C12orf76, JAKMIP2, COL17A1, GNAZ, C9orf152, AP1G2, FAM161A, KCNC2, LY6G6F, STXBP5L, ENPP5, RNF32, HSFY1,
MET, HSD11B1, PLK5, RALGAPA1, STPG1, MTSS1, OR10K2, DRC2, PDE7B, CCDC181, TUSC2, SLC68A1, DPY19L2P3, HELT, FAM135B, DAB2IP, NMS, PAK1IP1, TRIM52, DNAAF1, LRRC31, ST8SIA6, ZCCHC17, NAP1L2, SPATS1,
AGAP2, NRL, OXCT2, IHO1, CISD1, GC, CYRIB, CRISPLD2, GXYLT2, KIAA0232, ENTREP2, LOC388882, LINC00442, ACTN2, FLJ13744, WFDC5, VPS29, LGALS8, EEF1E1, GRXCR1, SIGLEC7, VASN, SPIN2B, CHRNA2, LRRC49,
GALNTL5, ARHGEF37, EFNA3, PCSK5, FGF19, LINC00305, DCD, RAB22A, TLCD4, RGMB, SLC22A15, RXFP1, C6orf58, ALCAM, RPP25, TPST2, GBP2, PRH1, DCTN1-AS1, CHI3L2, RAD51AP2, JMJD7-PLA2G4B, BMAL2, PANK3, PCSK2,
ATP5IF1, TCHH, SPIN2A, GLT8D2, HTR1F, MARCHF3, EXOC3-AS1, GZMK, ENTPD5, GALNT1, CFAP206, FAM167A-AS1, COX7B, SYBU, REXO1, TRAF3, BBS12, FBXO44, SCGB1D2, IL26, MRPL40, ARL6, ANKRD28, RWDD3, KLK7,
IDO2, DEFB136, FCRL3, TAFA2, MXD1, MS4A2, FAM20A, OCRL, TSLIG2, KRT25, MINAR2, BFSP1, FLJ45079, PLA2G12A, FAM187B, FAM194C, CALB1, TMPRSS9, TENM3, HLF, CCDC69, PDXDC2P, DYNLL1, KIRREL3, PDZD7,
VGLL2, TRIM49B, GALNTL6, VIT, POMP, ADAM2, CNTNAP5, SAA4, GABRG1, ANO4, CROCCP2, DSTYK, MICU3, TRPC4, LYSMD2, ABCC2, ATP5F1E, ITPR1, GAGE12J, MTLN, FCRLB, NHLH2, PARP8, HERC2P4, SNRPN,
SYNJ2, ELANE, FASTK, ZDHHC23, B3GNT4, PDE4DIP, SLC18A2, AMD1, TCEAL8, LOC284412, DGAT2L6, BATF3, TSLIG1, OSTM1, ICAM5, GRK3, C3orf36, TMEM272, LOC780529, CCDC32, RAMP2-AS1, PSMA8, SFTA3, OLA1, ACAT1,
PRICKLE2, MAP2K4, CIBAR1, TPGS1, NORAD, HRH2, PIK3R1, DAAM1, EFCAB5, TRIM71, FBXO25, RAX, ALB, MRPL46, ATP2B1, CORIN, ARL16, MCRIP2, MLLT1, ADAP1, BBOF1, SSTR1, PRKCE, LOC338667, CACNA2D4,
KASH5, EIF3J, TEKT5, PPFIBP1, PPM1K, FOXD4L3, CCDC140, GUCY2C, NAPG, CCDC85B, SCG2, SPANXN3, MRPS21, GCNT4, CXorf65, CACFD1, TENM2, KRT8P41, LGI2, AGXT2, NXPE3, CCDC158, SEC14L5, C4orf36, ZNF365,
CNTN5, CALHM6, LSP1, TMEM121, FRMPD4, KLHL18, ZBTB41, NT5E, RWDD2B, FGD3, CACNG3, SLC32A1, FRY, LINC00543, FAM78B, GUCY2F, RELB, VAPA

Gene list: outer SZ in midlateral extrastriate cortex
